mitochondrial promoter sequence-specific DNA binding
Gallus gallus, Gene Ontology annotations

Binding to a DNA region that controls the transcription of the mitochondrial DNA.

Identifier: GO:0001018
Parent terms: is a transcription cis-regulatory region binding
Aspect: molecular function
Evidence codes: IBA biological aspect of ancestor

Genes annotated directly (1):
- POLRMT (RNA polymerase mitochondrial): enables, IBA
